Disease: pontocerebellar hypoplasia type 1C
Species: Danio rerio
Database: Alliance of Genome Resources disease annotations
Description: A pontocerebellar hypoplasia type 1 characterized by severe muscle weakness and failure to thrive apparent in the first months of life that has material basis in homozygous or compound heterozygous mutation in the EXOSC8 gene on chromosome 13q13.3.
Identifier: DOID:0112334
Synonyms: EXOSC8-RELATED CONDITION; HYPOMYELINATION WITH SPINAL MUSCULAR ATROPHY AND CEREBELLAR HYPOPLASIA; PCH1C
Parent terms: is a autosomal recessive disease; is a pontocerebellar hypoplasia type 1
Evidence codes: IEA electronic annotation

Associated genes (1):
- exosc8 (exosome component 8): implicated via orthology, IEA based on EXOSC8 (Hsa)
